# CHD6 (chromodomain helicase DNA binding protein 6)

Organism: Homo sapiens
Source: ChIP-Atlas target genes
Method: ChIP-seq peaks within 1 kb of the transcription start site, averaged over public experiments; at most 1,000 genes are listed

Genes ranked by mean peak score (1000):
LAMP1, GET4, AMDHD2, HEXA, WASHC2C, WASHC2A, AP5Z1, ATP6V0D1, MCOLN1, BAX, RAD9A, MARCHF8, RCBTB1, UBE2Q1, IGF2R, RPUSD4, SIRAL1, TRAPPC2L, GALNS, RRAGC, CLCN7, MFSD1, SYNRG, MTHFR, CLCN6,
ANKRD12, SPPL3, TSR3, GNPTG, ZBTB40, CDK4, NEURL2, CTSA, NAGPA, WDR81, SLC35A5, ATG3, DVL2, AFF4, KAT5, ZNF507, ILF3, CUTA, ARHGAP12, RETREG2, CNPPD1, STMN1, TBC1D30, GNS, MTDH,
KLHL12, BLOC1S1, EIF4G1, PEPD, RMND1, DCPH1, ATP6V1C1, TRMO, KDM4C, ATP6V0B, SPNS1, HPS5, GTF2H1, GAA, SIRT1, SLC35B2, UBN1, GLYR1, TMEM116, ERP29, FAM174C, NPTN, TRPM7, VPS26A, GTPBP6,
ATXN3, RIMOC1, PLD3, C19orf47, ATP6V1H, PIP4P1, ATP6V1G1, SGO1, OSGEP, APEX1, XKR9, LACTB2, CEP162, FNIP1, HAGH, FAHD1, CLN3, CREBRF, GNPDA1, SUMF1, HPS1, NAPA, ZZZ3, ARFGEF2, SLC36A1,
TOM1, NUP188, DOLK, LAMTOR1, WASHC5, NSMCE2, VPS33A, WWP2, SLC38A7, CACUL1, WDR62, THAP8, SHPK, CTNS, ZNF292, SNX8, ATP6V0E1, MORC2, GIGYF1, PCOTH, MIPEP, COMMD8, MIEN1, DHDDS, TEF,
RAB3IL1, CTSD, LOC101928764, UVRAG, SERF2, G6PC3, UBAP2L, LTAP1, HOXC13, GABARAP, KANSL1L, VPS11, GPRASP3, COMMD4, LMNB1, UBE2B, CDKL3, TMEM42, PTPDC1, MTRNR2L8, MTCH1, DCK, USP9X, FAF1, PICALM,
AGTRAP, BRI3, EIF5A2, PDP1, TOP3A, SMCR8, HSDL1, DNAAF1, SBNO1, MYDGF, ARMC9, CC2D1B, RAD23A, SLC4A2, TSC1, GFI1B, MICOS13, HSD11B1L, FBXO33, RNASEK, EIF3B, SOCS5, RAB24, PRELID1, SMYD4,
RPA1, SENP8, MYO9A, LRRC37A3, MTRNR2L2, SPRING1, RNFT2, PRMT3, CCNYL1, WDR6, HNRNPH2, ZAR1L, BRCA2, SLC61A1, MAX, MED13L, SC5D, ARL2, NPL, THNSL1, THRAP3, DEPDC1, SLC37A3, THAP5, DNAJB9,
GRN, OSBPL8, UVSSA, MYL12A, MAL2, DPP7, WASHC4, INSIG1, SCPEP1, TMC6, SLC25A33, COMMD9, SEPTIN2, HDLBP, RRAGB, SGTA, FOXRED2, ALDH3A2, MAPRE1, KAT6A, MCM7, AP4M1, MTM1, TBCEL-TECTA, TBCEL,
PTPRS, UNC79, BTBD7, DNPH1, DYRK1B, DYRK1A, TEX10, RPL13A, LONP1, CATSPERD, TPP1, GTF2A1, CMTR2, CHAF1A, YPEL5, SIK3, PKN2, OGDHL, MATCAP2, ANLN, TSC2, NTHL1, ZNF84, PANK3, GK,
ADCK1, VPS50, HEPACAM2, NR1D2, NKIRAS1, HDGFL2, GBA1, RMC1, UBAP2, EMC2, SLC33A1, RFESD, TMEM71, PHF20L1, NTMT1, VPS37C, ANXA6, SLC25A6, NRAS, FAM168B, KDM6A, PLBD2, SEC11C, HSPBAP1, TBK1,
CFL2, ORAI2, TTC3, PIGP, RNMT, MIMS1, DNAJC13, MRPS18C, HELQ, C7orf25, SNAP29, PI4KA, USP28, TMEM185B, RAB3GAP2, SCAPER, CAPN7, SLC26A2, NOL8, CENPP, YTHDF1, TRIM37, COPRS, RABEP1, COA7,
ASPSCR1, IP6K1, ALG1, UBTD1, MMS19, BRD2, MED28, PHF3, PGAP6, SLC60A2, CD164, RASA4B, BSG, RNF146, PDK2, MTCH2, TMEM131, SNX2, TTLL11, LRRC37B, LATS2, LRRC8D, ZNF217, ATF1, HSF2,
QTRT1, MED13, TNKS2, ACAD9, PTP4A3, PRDX6, PGCKA1, KLF6, RNF227, TUBB, PIAS4, HDAC4, MAFG, RHEB, SLC25A51, GGA2, SLC25A13, HOXA4, STK17B, ANGEL1, ZNF318, AKAP10, TBC1D13, OSBPL1A, TMEM80,
DEAF1, EPC1, KDM4B, MLX, SLC16A1, OSTM1, KIAA0513, HMOX1, CUL5, DOHH, HNRNPM, MCUR1, PRPF3, SKAP2, NET1, HINFP, NCOA6, ACBD6, EN2, YAF2, PLA2G6, PPFIA4, USP31, DIP2B, HOOK2,
DLG1, GMFB, PTDSS1, MTERF3, MRPL36, FUBP3, TUBA1C, ZC3H18, BMP2K, PPFIBP2, PC, LNPK, BROX, AIDA, PDCD6IP, WDR17, CCNG2, PIP4K2C, SRSF2, MFSD11, RBM15B, STARD13, PRKAR2B, TBC1D5, CLN6,
PDPR, VAPA, ZC3H4, ARAP1, CCDC9, PHC2, SUB1, CYTH3, MEGF9, EIF1B, DENND6A, EGLN2, ZNF503, ZMYM6, ORAI1, TPTEP2-CSNK1E, STX6, ATP2B1, SLC26A11, SGSH, YAP1, SLC35D4, HCFC2, GLT8D2, TRAPPC8,
SLC25A32, DCAF13, UBE4B, GYG1, RLF, RCAN1, PPT1, ADAM10, YBX1, STK4, CDK20, MRPS2, PIERCE1, AATF, BPTF, SLC35F6, ATP6V1E1, RASA4, TNPO2, GTF3A, ATIC, VPS8, RHEBL1, GID4, ATPAF2,
SETMAR, BEX3, UTP18, MBTD1, CAPN10, CYP20A1, TCEANC, CHRNA7, PHC3, KPNA3, RAB21, CRY1, MAPK3, PRPSAP2, GALT, ZNF367, EIF4H, SOCS2, FNDC3A, TMEM258, FEN1, SREK1, RUSC1, VPS26C, LMTK2,
NAA60, RNF220, C14orf132, EIF3A, WDSUB1, CTSB, ACAP2, FBXL5, GPR176, PRRC2C, DUSP1, EHMT2, C2, HACL2, RIDA, POP1, NAA40, KIDINS220, NDUFAF5, ESF1, ATOSA, LZTFL1, ZBTB25, ZBTB1, SHC2,
GBX2, ZBTB24, RBBP6, ELOVL4, TRIM25, SWAP70, PKN1, VGF, OTUD1, SLC49A4, NUDCD3, NAGLU, MARVELD2, RAD50, HPS3, CANX, VPS35, ST6GALNAC3, PTBP1, OTUD3, NATD1, TAF9, RAD17, NUTM2E, AK6,
RAP2A, QKI, NFX1, NEU1, LRIG3, APC, CIPC, SSR3, REPIN1, CEP63, ATG14, ANAPC13, CDCA4, TMEM108, USP32, GOLGA5, DYM, SFXN2, ARL3, FLVCR2, FER, CCDC125, STRBP, EXOC1, NUCLEOLIN,
EIF4E, TACC2, AP1S2, SGMS1, ARHGEF10, SCARB2, FAM47E, UBE2D3, CISD2, STK33, NCKAP1, CD46, SCAMP3, SNX13, RHNO1, FOXM1, TMEM192, U2SURP, CCNT1, MINDY2, DGKH, CSTB, ARHGEF16, CORO7-PAM16, CORO7,
MAPK8, HBP1, SCLY, DUSP23, BNIP3L, TSNARE1, RITA1, DDX54, SET, RAB5A, EFHB, CBX6, SACK1G, SNRNP48, AKT1S1, NNT, ZFP91, ACSL3, SLC25A46, CDK7, SLC31A2, VPS16, PCED1A, MCCC2, NME2,
ENO1, PIAS2, KATNAL2, CCDC91, PYCR2, AMMECR1L, PET117, MFHAS1, KAT14, GSTO2, RBX1, BOLA1, BEX2, SHMT1, ATF4, SLC20A1, TOPORS, TZMP1, TBC1D17, TCEAL3, CAMK2D, OGDH, HIF1A, SAE1, TNRC6A,
UQCC6, GLUL, ATP6V0C, TIMELESS, MCRIP1, FDX2, NLGN1, DCTN4, ATP13A3, WDR4, WIPI1, SNRPA, ACTMAP, BEX4, RIC1, ST3GAL5, CDV3, SUPV3L1, FBXO10, SUMO3, AKR1A1, YPEL1, RELL1, JMY, LMLN,
DRC9, ZFYVE26, PLCG2, MFF, QSOX2, COMMD3-BMI1, COMMD3, SLC12A7, UBXN1, GPX1, ZNF775, STK25, GNL2, TAF6L, EEF2, RAB31, ALDH4A1, LIN54, SNN, CLK4, FDXR, DLX2, STX4, SNX30, ZFTRAF1,
PDX1, TEN1, MRPL15, DFFA, ACOX1, KLF15, TMEM169, PECR, SLC39A14, SDF4, B3GALT6, ZC3H11A, DUSP7, ADISSP, ASAH1, LUC7L2, ZNF322, MCCC1, CERS6, ADNP, PRPF39, ASXL2, ZNF789, HNRNPDL, ENOPH1,
SPG21, CDIP1, STT3B, RBM19, VAC14, RGL1, ZNRF2, RARA, ATF7IP, GPSM2, PEX7, RBM15, H2AZ1, ZBTB37, KLF16, SLC22A31, PLIN2, VMA12, POLDIP2, TIGD6, HMGXB3, DNAJC16, IER5, HMGCL, SIAH2,
USP14, HERPUD1, PHF20, CIART, MEPCE, TDG, HNRNPF, ARHGEF3, SCO2, CNDP2, TOGARAM1, SLC2A13, KLHL28, WBP2, HNRNPA3, HNRNPD, EIF4A1, BCL6, CUL4B, RAB22A, AVPI1, PLA2G12A, CGN, SNX16, SLC25A38,
FBXL2, LRRC58, TP53INP1, FBXW4, GZF1, LAPTM4B, MAST3, IL12RB1, TNFAIP3, PPM1H, GNA13, HAPSTR1, AFG3L2, ZNF202, CACFD1, MAPKAPK3, FMC1-LUC7L2, FMC1, KANSL1, ARPC5, CD63, PNPO, COMTD1, GEMIN7, RCCD1,
THAP6, M6PR, KLRG1, INTS6, L2HGDH, DMAC2L, NR1D1, SLC25A40, DBF4, PCM1, TADA1, SPATC1L, EVL, RNF115, POLR3C, FLCN, IPO13, SLC16A13, CAD, ZNF263, GATB, NAMPT, ADNP2, TMED10, ZCWPW1,
DIAPH1, CRISPLD1, PIP5K1A, TMEM181, EXOSC5, BCKDHA, RAB29, ZNF644, MAP4K1, BMI1, DUS3L, EIF3K, ZNF706, TSLIG1, RBBP4, SKIC3, ARSK, CCDC32, PRMT1, UBFD1, SCAMP4, EARS2, ADAT3, EEF2K, HOXA7,
CLUH, FAM217B, VPS37B, RORA, SPRYD4, C9orf85, ABHD17B, TOR3A, SMNDC1, BHLHE40, SRPRA, OSER1, ATP6V1B2, ARMCX3, PPP1R3D, AKAP11, UTP20, DBI, C2orf76, COPS7A, RAI14, TGFBRAP1, CENPM, LPIN2, LRP3,
DESI2, BBS9, HDAC5, C1orf174, CMIP, CPEB4, ESRP2, ZNF324, ADK, TSTD2, SLC22A4, NCBP1, TIMM13, SMC3, ASPH, KMT2A, MEX3D, CHCHD3, USO1, NFATC3, VPS13C, D2HGDH, RBMXL1, KYAT3, GPR146,
LSM5, KHDRBS1, AVL9, NRL, MSI2, KHSRP, ZNF316, DNMT3A, PHKG2, DUSP3, CACYBP, BUB3, SUZ12, AUTS2, RGPD2, CUL3, SPTLC2, RAB11FIP1, CHAMP1, YWHAB, CDK5R1, C19orf48P, RGPD1, MAPK12, EIF3F,
HMGN1, KIFC2, BEX1, GIPC1, AP3D1, BACH1, RSPRY1, PSME3IP1, ANAPC5, DCAF11, UBA52, LAMTOR3, HS1BP3, RC3H2, ZNF207, SLC25A26, GMNN, SRM, HSPA9, NADK, NKX3-1, CAMTA1, PPP3R1, FANK1, TCEAL1,
QTGAL, PRXL2A, EFCAB13, LIG3, CEP192, EFCAB10, WDR77, ATP5PB, WDR43, SYNCRIP, ADSL, DAZAP2, CC2D2A, GALNT11, TXNL1, MTSS2, SYT14, LAP3, HOXD1, YPEL2, MAP1LC3B, FBXO31, DLG2, KICS2, SUPT16H,
CAPZA2, NAPRT, DDT, WDR90, SARM1, XRN2, SCYL1, ADIPOR2, ABCB6, PDHX, APIP, INTU, U2AF2, GUF1, FMR1, EML4, NT5DC3, E2F3, TBCA, TXLNG, TOM1L2, DRC3, HEMK2, NPM1, PRORP,
PPP2R3C, ASS1, SLC66A1, NRBF2, AKR7A2, GALC, UQCC5, PDCD6, SLC68A1, ABRACL, SELENOS, PLPP2, SPART, GPS2, CLTC, YBX2, SYBU, HIVEP1, C15orf61, THUMPD2, DEPDC7, WDR75, SEPTIN3, NEMP1, KLF3
